Organism: Canis lupus familiaris
Source: Gene Ontology annotations
Aspect: biological process
Evidence codes: IEA electronic annotation

Genes annotated directly: involved in, IEA (4):
- RHBDF2 (rhomboid 5 homolog 2)
- ERCC3 (ERCC excision repair 3, TFIIH core complex helicase subunit)
- DLX3 (distal-less homeobox 3)
- ERCC2 (ERCC excision repair 2, TFIIH core complex helicase subunit)

Further genes annotated to more specific terms (14):
- WHRN (whirlin)
- USH1C (USH1 protein network component harmonin)
- CLRN2 (clarin 2)
- PLS1 (plastin 1)
- KCNQ1 (potassium voltage-gated channel subfamily Q member 1)
- SLC4A7 (solute carrier family 4 member 7)
- TPRN (taperin)
- GRXCR1 (glutaredoxin and cysteine rich domain containing 1)
- MYO6 (myosin VI)
- KCNMA1 (potassium calcium-activated channel subfamily M alpha 1)
- TMEM132E (transmembrane protein 132E)
- PDZD7 (PDZ domain containing 7)
- JAG2 (jagged canonical Notch ligand 2)
- MYO3B (myosin IIIB)

GO term: hair cell differentiation
The process in which a relatively unspecialized cell acquires specialized features of a hair cell.
Identifier: GO:0035315
Parent terms: is a epidermal cell differentiation; is a neuron differentiation
Child terms with annotated genes: inner ear auditory receptor cell differentiation (12); neuromast hair cell differentiation (1); vestibular receptor cell differentiation (2)
